Kinase: ALPK2 (alpha kinase 2)
Species: Homo sapiens
Database: KEA3, prePPI library
Content: binding partners predicted by PrePPI

Interacting proteins (90):
TTN, SLIT2, MYLK, TRAF2, RB1, IGFBP7, SRC, IGLC6, CNTN5, VEGFA, FGF10, CADM2, CSNK2A1, MYBPHL, B2M, FYN, DSCAM, CD4, YWHAG, SMAD3, KAZALD1, IGHV3-30, EGFR, YWHAB, HMCN1,
PDGFRL, HMCN2, CEACAM21, IGHV3-53, DYRK1B, FGFR4, CLMP, IGKV1D-12, CHAD, CD200R1L, LRRC24, HSP90AA1, ERBB4, KIT, ITGA4, TBCEL, MYLK2, PTK7, ADGRA2, JAM3, SOCS3, EPHA1, IGSF22, IGHV3-11, MYPN,
LILRB1, IGKV2D-28, STAT1, TCAP, NRG2, APP, IL40, ADAMTSL1, CRTAM, VEGFC, VEGFB, IGLV3-27, ALPK3, ESAM, IGLV6-57, TMIGD1, MILR1, RELA, CEACAM16, MXRA8, NEXN, LILRB2, ABL1, MUSK, DAPK3,
TRIB3, FGF2, KALRN, YWHAE, ALPK2, MXRA5, FN1, ATP1B1, FLNC, ATM, DDR2, IGLC7, FGFR1, SHC1, IGKV1-39
